plasma membrane protein complex
Rattus norvegicus, Gene Ontology annotations

Any protein complex that is part of the plasma membrane.

Identifier: GO:0098797
Parent terms: is a membrane protein complex; part of plasma membrane
Child terms with annotated genes: voltage-gated sodium channel complex (20); caveolar macromolecular signaling complex (3); membrane attack complex (7); heterotrimeric G-protein complex (36); potassium:proton exchanging ATPase complex (2); sodium:potassium-exchanging ATPase complex (13); voltage-gated calcium channel complex (45); connexin complex (20); voltage-gated potassium channel complex (82); inward rectifying potassium channel (4); dystrophin-associated glycoprotein complex (20); dystroglycan complex (7); sarcoglycan complex (6); syntrophin complex (2); catenin complex (25); flotillin complex (10); glycine-gated chloride channel complex (3); AP-2 adaptor complex (12); clathrin coat of coated pit (19); transmembrane collagen trimer (2); death-inducing signaling complex (6); Fc receptor complex (4); plasma membrane proton-transporting V-type ATPase complex (1); inhibin-betaglycan-ActRII complex (3); subapical complex (5); alphav-beta3 integrin-PKCalpha complex (2); alphav-beta3 integrin-IGF-1-IGF1R complex (4); alphav-beta3 integrin-HMGB1 complex (3); MHC protein complex (18); NADPH oxidase complex (16); ATP-binding cassette (ABC) transporter complex (6); low-density lipoprotein receptor complex (1); Shc-EGFR complex (1); Grb2-EGFR complex (2); Grb2-Sos complex (1); gamma-secretase complex (9); alpha9-beta1 integrin-vascular cell adhesion molecule-1 complex (1); alpha9-beta1 integrin-ADAM8 complex (2); MPP7-DLG1-LIN7 complex (5); ciliary necklace (2); plasma membrane signaling receptor complex (217); amino acid transport complex (2); platelet-derived growth factor receptor-ligand complex (2); Wnt-Frizzled-LRP5/6 complex (3)
Aspect: cellular component
Further genes annotated only to more specific terms: 595
Evidence codes: IBA biological aspect of ancestor; IDA direct assay; IEA electronic annotation; IPI physical interaction; ISO sequence orthology

Genes annotated directly (6):
- Evc (EvC ciliary complex subunit 1): part of, IBA; IEA; ISO
- Nherf1 (NHERF family PDZ scaffold protein 1): part of, IPI with Slc6a6 (part of brain) PMID:29491210
- Gfra1 (GDNF family receptor alpha 1): part of, IDA PMID:10545102
- Slc6a6 (solute carrier family 6 member 6): part of, IPI with Nherf1 (part of brain) PMID:29491210
- Evc2 (EvC ciliary complex subunit 2): part of, IBA; IEA; ISO
- Efcab7 (EF-hand calcium binding domain 7): part of, IEA; ISO

Genes annotated directly: part of, ISO (9):
Ahnak, Anxa2, Btla, Hjv, Iqce, Neo1, Ret, S100a10, Tnfrsf14

Genes annotated directly: part of, IEA (5):
- Cacng1 (calcium voltage-gated channel auxiliary subunit gamma 1)
- Cacng6 (calcium voltage-gated channel auxiliary subunit gamma 6)
- Cd247 (Cd247 molecule)
- Ctnna1 (catenin alpha 1)
- Fcer1g (Fc epsilon receptor Ig)
